Gene set: superficial stratum of r2Co
Species: Mus musculus (genes given as human orthologs)
Database: Harmonizome dataset Allen Brain Atlas Adult Mouse Brain Tissue Gene Expression Profiles
Set type: tissue
Association: gene-tissue associations by differential expression of gene across tissues
Measurement: gene expression by in situ hybridization

High expression (1134):
SOX6, PIK3C2A, VSIG10, LPP, C3orf18, KYNU, ACKR5, DYNC1I1, FAM219B, ZFP36L1, ASB11, SAP130, FZD9, PLA2G6, PCGF1, LOC100130301, CHRNA9, VWC2, UNC119B, ACP1, CRYBA2, RHOQ, SERPINB9, CA7, SVEP1,
CYP4F12, ARHGEF12, PITRM1, CD200R1L, RANBP10, TLE3, MAFB, SPRR3, MEI1, ANKRD40, AADACL4, GPR132, LEP, TSSC4, PYCR3, SOAT1, BZW2, OCLN, NFYA, ZER1, KDM6A, CCDC126, CD28, PYGM, DNAJC15,
MUC6, TERB2, TRARG1, EFNB1, TAF6, CCDC85A, PLA2G2D, RTL4, MEX3A, WDSUB1, WHRN, PES1, DOCK2, ATP1B2, SMC1B, ACER2, SCYL1, P2RY13, CXCR5, CHCT1, LPXN, TEDC2, GRK2, TERT, NR1D2,
NGFR, DAB1, ARID5A, SOBP, FIGNL1, FAM174C, TWIST1, CDH3, NFE2, STYK1, COX4I2, FBXL9P, KLC3, FAF1, TXLNA, WDR76, CCDC117, PTH1R, EOGT, MORC1, NSUN5, PDRG1, KCNK18, GGH, ZBTB39,
CDC37, ADCK2, PDS5B, OR51S1, GHSR, HOXB9, RIMS1, SUSD6, GJA5, DVL3, ADA, GNPDA1, SLC2A10, NMNAT2, PLAG1, EMX2, MREG, ZCCHC8, S1PR3, SOS1, CYP3A5, LIFR, CCPG1, POPDC1, RADIL,
GLDN, HSD17B12, TRPT1, ATAD3A, ANXA9, CYP20A1, LMAN2, ADGRF2P, ALKBH4, TRIM37, MYH14, MICALL1, LGALS3, IFNE, PGGT1B, FANCG, GSX1, SAXO2, LRRC8A, ATP6V0A2, ROPN1L, SEMA7A, SF3B5, MMACHC, SLC36A3,
ELOVL2, CNTFR, DDAH2, MALT1, SYNRG, SLC22A4, KANSL3, GOSR1, CMIP, SYNDIG1L, ST7, SH2D4B, AP5S1, ME3, LRRC32, TRPC5, ESAM, BRPF1, RBMX, AOAH, CROT, GARS1, IL25, SLCO4A1, TMEM120B,
TOR3A, FBLN5, SSC4D, EDAR, SCN10A, FMN1, LDHD, VCAM1, MID1IP1, CCDC171, CUL5, WDR54, NDUFC2, LGMN, EZR, IL17RD, PRMT3, CDC40, UBL3, HIGD1B, ADRM1, ZNF790, CPNE3, TBX10, NFIC,
LOC81691, TBC1D7, DCTD, BAX, CKB, TIMM44, ZSWIM1, ADGRG3, IGFBP2, TAS1R2, GPRC5C, GTPBP1, SOS2, BBOF1, KCNQ4, AP5B1, RIMKLA, PPP1R13B, TMEM154, C12orf71, ISX, RGS1, SBSN, KCTD8, BRD10,
OTUD7B, MGAT3, SIRT5, TMOD4, ARHGAP33, GSX2, PAG1, TP53BP2, PHF3, SEPHS2, WDR62, CWC22, TAS2R40, DHDH, PEX10, SPATC1, SLC16A1, BNC2, FOXD3, ATP5PD, METTL23, C12orf42, TDRD9, NOL10, TRIM3,
TMEM108, MMRN2, UBE2D2, OSGIN1, MPP3, THYN1, MCEE, PCBD2, GNAT3, C8B, GAS2L3, TEX13A, GPR33, WDR5, CCDC63, MRS2, FTSJ1, ZYX, RPSA, MMS19, SLC25A31, ESRP1, OR51B6, VSX1, RHBDF2,
NOTCH2, CHST14, NAGA, OTOL1, CYSLTR1, SLC6A17, ATL3, ZNF613, ZKSCAN3, BCL6, YIPF6, PTPN6, C6orf136, CDO1, CHGB, WIPF1, AMMECR1L, REX1BD, BNIP5, FBLN7, ANAPC11, BOC, GZMA, KLHL3, GLS2,
ZBTB7A, SLC7A10, LRRC59, DTX2, ASIC5, NCKAP5, CUL2, XKR8, EFR3B, SDHAF3, BDKRB1, PPP1R17, NRM, TKFC, CYP27A1, RNF207, TMC8, GPR108, KRT23, PPARGC1A, ATP5MG, TPCN1, DTD2, CEP295NL, RASGRP4,
ZNF488, LAMB3, CORIN, LRAT, C1orf116, S100A8, ZNF717, STON1, C2orf42, PRXL2C, LCORL, CKM, TP63, POU2F1, PCDHGB7, PLA2G4D, ACTR6, PTHLH, PVALB, PGBD1, SRGAP2, BOLA3, SPTLC1, MELTF, ZFP28,
ZNF175, NDP, DHX34, SGMS2, MPP7, ADSS1, AGAP3, ADGRG4, TMEM186, RAD51D, EIF2B4, SSTR3, FOXC1, USP28, XKR5, SERF2, STXBP3, SH2B1, ZC3H12B, STMN2, GPBAR1, ZDHHC6, ARMH3, EEF1AKMT2, ING3,
MRPL13, CEP192, POLD4, PTAFR, SSPOP, PIEZO2, SON, CRYZ, COTL1, LCP1, MSANTD4, DHPS, C1orf21, SAA1, MTPAP, TRPM3, WFDC2, ATF6, SPTA1, LRRC26, NOL8, BHLHA9, NUDT9, C6orf47, SLC35G1,
GLB1L2, DENND10, ZNF780A, TFAP2A, APOM, XYLB, CLMP, RUSC2, PPP6R3, SLC46A1, OR52B4, RPGRIP1, TSPAN8, KLRB1, CDH17, COMMD7, ZDHHC5, COXFA4, OTOG, ACY3, CFAP91, PRX, PIR, KYAT3, SHPRH,
SNAI1, SLC16A9, WDR36, CNTN5, ASTN2, EPS15L1, GRXCR2, FOXD1, ABCA8, EIF2AK2, SERPINF1, PLEK2, STX18, ALPK2, EBNA1BP2, KIAA1614, SELENOO, EHD1, GARIN5A, ATAD2B, EMILIN3, STARD13, ZC3H4, PAICS, SACK1H,
GRIA4, CLDN1, INHBB, JMJD8, CLDN2, PHLDB2, GCLC, CCDC157, RAD23A, A4GNT, NXNL1, OTX2, FKBP7, ESCO2, RBM15B, GOLGA1, PICALM, PLA2G7, IL6, RPS6KA1, SF3A1, C1orf115, CFAP96, LCN10, SLCO1A2,
CLEC16A, LAG3, OSER1, DGKK, SOST, SPRY1, SLC2A5, REC8, F13A1, FGD2, ESM1, STK32B, ACSM2A, DELE1, SPHKAP, TAS2R46, RALGAPA2, IL1A, TSLIG3A, TAX1BP3, NRARP, F2, MANSC4, KRT14, VWA5B1,
PGPEP1, SLC25A19, F5, PPP1R10, ELOVL5, OCA2, TRMT5, RAI2, LYRM9, HEMK1, HP, MICAL3, UNC13D, KRT4, PDX1, QRSL1, TBC1D4, FIZ1, MCRS1, SKI, TNFRSF17, PTAR1, RIBC2, TSEN54, FCER1A,
ZNF502, STK24, NAALAD2, TEX12, COL5A3, SOSTDC1, ZFAND4, MTRR, MEDAG, TSFM, RFC2, EPN3, WDR86, GID8, EPHX1, FBXO40, ATG2A, PIGF, VASN, TMC5, ENPEP, TMEM120A, APLP2, PBXIP1, ZBTB42,
SNRK, TLL1, TEK, TRPV4, PLA2G2F, DAAM2, ALS2CL, C5orf52, MRPL47, KANK4, ICOS, TMEM50B, FOXP3, RDH5, NOBOX, GRIN2C, CCDC83, TMEM225, MTMR9, PROKR1, TJP2, ITGB8, XCL1, HES2, PCDHGA8,
ADAMTS8, PAGR1, LRWD1, NCCRP1, CHD7, MAN2B2, DHRS3, CCNI, SMC6, MIF4GD, WFDC1, IRX1, DPPA5, CDC42EP1, PFKFB3, MS4A3, TCN2, SCYL3, DIPK1C, NNMT, ADGRF3, NIBAN1, CEP70, TMEM174, SDR9C7,
GCKR, ACE, ZNF521, BMP6, QRFP, MTHFD1, IL2RB, PCOLCE, C15orf61, SLC35D1, SP7, EXOC3L2, CD164, LRRC49, APEX2, VPS37B, SH3BP1, SPATA31G1, FBXW8, C20orf173, MMP24, VKORC1, ZSCAN26, COL27A1, INCA1,
MAP3K14, PLA2G5, TMEM98, PPM1J, EPX, ADRB2, NOTCH3, ARHGEF19, ANKDD1B, GTF2E2, CHD2, KNSTRN, HS3ST2, KNDC1, SDF2, PLEKHG6, EDF1, RAPGEF3, CDH15, PDHB, TNS4, MYBPC1, MRC2, MRPL17, POU2F3,
COX4I1, SLC45A3, SFTPA1, AMELY, OR6A2, TLX1, FUNDC2, BTG1, MCOLN3, ARRB1, SHCBP1L, ZUP1, SDR39U1, PXMP2, PRR15, MARF1, ZBTB46, NT5M, CLEC6A, ALKBH5, ZIC2, SLC25A30, MTUS1, WDFY1, AQP5,
OR52J3, CCDC14, RBM20, ADGRA2, IGF2BP2, MESP2, CTNNA1, IHH, E2F8, WLS, NREP, DHX29, TNFSF12, SFXN5, ZNF687, AKT1, FAM117A, DHTKD1, LALBA, E2F7, RSBN1, ARHGEF6, SLC2A1, ATP2A3, LURAP1,
LDAF1, CRTAM, PAQR4, NMU, ELK3, HCN1, CXCR6, COL4A6, TEX55, TAX1BP1, KCNE2, HNF1B, F11R, SPMIP3, SLC12A7, SP110, TBC1D22B, STRA6, PDE6H, CD226, PSPC1, ASIC1, POU3F4, CSRNP2, CLEC12B,
FOSL1, ACADVL, TTLL5, LOC102723545, LRRC14, GDF9, FAM107A, GNG13, KCNK13, PLBD2, PACSIN2, SYNE1, RABAC1, NRROS, GPR87, TMEM69, NCAPG, SMPDL3B, STK17B, SSH2, SPTB, ACY1, ZNF219, ADARB1, IL24,
ELAVL3, NEUROD1, CSRNP1, ELOVL4, NIFK, OTOP2, PATL1, MCCC2, ARL3, MYOD1, MICALL2, HEY2, TREM1, SH3GL2, SPTBN4, NARS2, ANKS1A, SCRT1, TRIR, E2F1, CIRSR, BIRC5, SH3BP2, POLR3E, CNOT9,
TMEM234, CYP2F1, HOXC5, BUB1, ST3GAL2, TCIM, BCAN, FERMT1, ANXA5, MAGEB1, COX6B2, NTN4, PCP2, RPL18A, TTLL3, LPAR2, PRKAG3, NIPAL4, MYCT1, NPC2, TAS2R39, ABCA4, MMP23B, CATSPER1, MSX2,
MRPL1, ARHGAP25, GPX6, IL12RB2, RHOT1, LOC100507656, CD82, LSAMP, RHOG, POLR3C, GUCA1B, SLC22A14, CCL20, SYPL2, RENBP, ID1, CDKN1A, KCTD18, HS3ST1, COL9A3, VWA3A, ZNF354C, MLST8, AGPAT2, RNF43,
FAM78A, FGD4, GFY, PLK5, MAD2L2, LRRC1, SUOX, TEN1, ALPL, RBP1, EXPH5, SDCBP, GTF3C4, ECRG4, NUDT12, KLK7, ASB2, IL16, ALG8, PLA2G10, CASS4, CBLN3, ADCY8, CCL13, MAX,
P4HA2, OR51A7, CASQ2, SNAI3, CNKSR3, PSD2, TCL1A, CIMIP5, RAB5C, ZNF317, HIPK2, PLPPR1, FOS, IRAK1, TEAD1, SYVN1, CADM3, DAB2IP, GATA4, FOXR2, AIFM3, SELENOT, PFAS, KCNC1, UBXN7,
BAZ1B, YAE1, DRC5, ANKRD29, HOMER3, SERPINA6, TEX2, SYPL1, FZD4, OOEP, CDC42BPA, MRPL34, IAPP, RAD21, RGS3, ATP4A, C16orf90, FLT3, LRRC39, STK39, MTHFD1L, CAPRIN1, PAX2, RPL28, IFFO1,
ZNF627, SNRNP27, PKN2, YAP1, TRIO, TPT1, POMC, TMX1, PLEKHO1, ATP5MJ, CFAP298, WFDC8, PITPNM1, MUC20, ECM2, TBX19, KRT39, SPMIP5, SLC9A3, NPL, OLIG2, DUSP5, GBP2, CASZ1, ZIC1,
ASCC2, COL8A1, PNPLA7, HIC1, MPPED2, GRID2, BPIFA2, TNMD, HK2, SHMT1, PPM1B, ZBTB17, SPINT1, ITIH2, RARB, NABP2, RXFP4, CD177, GNG5, CFAP263, FGF1, AKT2, CARD6, PPARG, WASHC1,
PCSK6, BOP1, DMRT3, SNAI2, SLC9A5, CHN2, ARL4D, RBM38, CHIT1, HIPK1, ZKSCAN2, HSPBAP1, BLNK, ETV1, GRIPAP1, PRXL2A, PSORS1C2, GNA14, PUS3, CACFD1, MEX3D, ETV2, INSM1, TUBGCP4, APBA1,
ANKIB1, LPAR4, RTEL1, FAM107B, ST8SIA2, TAS2R4, PFKFB1, NDUFA5, ITPRIPL2, TIMM10B, UCHL5, GIT2, VWA3B, SOWAHB, TIMP3, UBN2, NAF1, PAXBP1, MAPKAPK2, GAREM2, KANK2, MZB1, FOXJ1, TRNAU1AP, KCNK10,
FOXP4, CCBE1, S100A9, PTPRR, OR6K2, MPHOSPH10, ADAMTSL5, LGI2, SMC3, NAPEPLD, MTCH2, MRGPRX3, BBS2, ADGRG7, PCDHGA6, GLMP, GEMIN6, UFM1, CRTC2, AGA, CAPRIN2, LNX2, PDGFRL, MS4A5, STIM1,
DQX1, SUV39H2, ASPN, HBEGF, APAF1, LY6G6C, RRP36, SIK2, SLC45A2, TP53INP2, DYNLRB2, SYT3, AP3S2, AP1M1, IQSEC3, NCAPH, RGL3, RCOR2, KAT14, IQCE, MRPS21, PCDHGB6, DBX2, NMNAT1, FREM1,
EOMES, SDAD1, ZNF598, SH3BP5, ST6GALNAC2, OR4D5, ARMC7, TAS2R14, SNX27, CEP76, SMARCA2, MSRB1, GLIPR1L2, RFX2, OXTR, PLPP6, ITGB3BP, PP2D1, TRAF2, ZNF473, CFAP65, NFATC4, KRT18, DAZ2, MYADM,
CCR6, HMG20A, XAB2, TIMP4, CDK5RAP2, URB1, PITX3, TRAM1, HR, NACC2, TTC16, APPL2, AP1G2, TRPC3, MTRES1, PIK3R3, IGLON5, ZCCHC9, ANK1, PINX1, ZNF710, BLK, WNT11, PDIA4, SLMAP,
FADS6, PHLDB1, CYP4A22, POLR1E, RNFT1, PPFIBP2, KY, FMO4, MORC2, OR52H1, HNRNPU, CTF1, MTCL1, VSIG4, CD74, CSHL1, LOC728637, KRT6B, ABHD14B, NCOA1, VEGFC, ABHD16B, SIX2, CHERP, C1QTNF5,
ALS2, PLCB3, CCDC106, SLC37A2, SIRT3, DOT1L, TAF4B, MDGA1, LTBR

Low expression (468):
CREG2, OSCP1, TWNK, ATF7, IL17D, FCN1, SUSD5, RNASEL, ADH4, EFNA4, AGO2, JAG2, FAM228A, POM121L2, TNFRSF13C, MAGOHB, FAM151B, RGS2, RAD1, RAB26, CLCN1, NTSR2, HERC4, TCERG1L, SPINT4,
TTC7A, LRRC72, CD80, RPS6KL1, ODF1, WDR72, CYB5A, AKT1S1, CRELD2, ANTXR2, TMEM238, PNCK, CLSPN, RRP15, EPHA3, ATR, SMURF2, FSCN1, NEIL1, ENTPD8, SRR, DCUN1D4, CACNG4, CYSLTR2, LRRC10,
NUDT11, BCR, LY9, SPATA9, N4BP1, GPC2, ARL16, LPCAT1, GIMAP1-GIMAP5, SLAMF1, COA8, ZDHHC22, DLX4, CHMP1B, FBXO10, GDF15, CEMIP2, ACAP2, CDHR2, ARMCX3, SMAD2, YTHDC2, FLJ22184, FBXW2, NPB,
SPRED3, NSF, GPD2, MAP4K5, IGSF10, ALX3, ADGRG6, GOLGA5, RHBDL2, SF3B1, STARD4, KISS1R, ASB4, CLCN2, ZNF513, TIMCC, SPDYA, WDR25, NRL, DENR, HM13, NGB, UTP14A, PIAS2, RDH16,
ZNF407, FAM76A, AIPL1, TMEM50A, PTPRG, KCTD4, B4GALNT2, CYP1A1, ELF3, RTL1, AFF4, SNTG2, PPP2R1A, TENT5A, TMEM87B, MAPKBP1, ARNT2, RAB40B, SLC35F5, KCTD16, NUP205, MRPS6, FARSA, NTN3, DNAAF5,
CCER1, PDPK1, TFE3, ZNRF4, UNC13A, TRMT10B, ZFP1, AGBL1, TPO, ESD, KNTC1, FUBP3, SLC22A1, NUBP1, COL6A2, CPNE1, WIPI2, OCRL, KIAA0319, ABCB11, CST7, UBE2G2, MYO1A, OR4K5, RER1,
SNAPC2, USP21, IL12RB1, SRP14, GPM6A, RHOV, TMEM131L, TXNDC17, BPIFA3, PTOV1, PFN1, HTT, USP27X, CD180, ALG5, SPRTN, TYRP1, BLOC1S6, PKD1L1, HDGFL3, MAGEB16, FIGN, CDKL5, L3MBTL1, RAD52,
C19orf53, BTG2, PSME1, ZFYVE16, BRD3, VCPKMT, DCP1B, CYLD, NT5C1B, CFAP36, OR2B11, CACYBP, WAC, ATOH1, PRPF18, SPESP1, HNMT, RPS6KA4, TYR, GNGT2, LRR1, VSTM2B, NR2E1, MBOAT7, SIRT4,
PROKR2, WRNIP1, SUB1, NME5, CNTRL, SPEN, MRPS33, CPXM1, C11orf96, RPL21, ARVCF, DGUOK, MCM7, SERPINA12, CEP295, DDOST, UBE2R2, SH3GLB2, CIDEA, CNPY3, PRIMPOL, DOK2, RXFP3, WIPF2, CNGB3,
FARSB, NLRC3, SRD5A2, PRPF3, NOPCHAP1, CASR, C6orf163, GNG4, SLITRK4, RTKN2, SYF2, PTP4A2, LRTM2, NECTIN2, TOR2A, ATPAF2, C1GALT1C1, JPT1, PPP2CB, PKMYT1, SEC61B, ASB7, MYRF, NEIL2, ATP6V0E2,
DERL2, ATP2C2, CASP6, SUSD2, C15orf40, ZNF76, FNDC9, TREM2, PRKG2, ADGB, CCNA1, SBF1, RUNX2, TAFA5, PIGN, PRMT1, FLT3LG, VDR, KCND1, MAP2K4, DPPA2, ATP8A1, ESR1, TMEM82, PPP3CA,
PPP1CB, ATP6AP1, TMEM169, ATP2B4, SHC3, GP1BB, AMHR2, HMGB4, ZC3H11D, SACK1B, LRFN3, MYCBP, HGF, ORC4, STAU2, CRYBB3, SET, CRPPA, GABRR2, CCDC38, LOC100505767, SHC1, HNRNPAB, GPR83, CDK10,
DTD1, HPX, ADGRF1, HMMR, ELFN1, TLE4, CBX1, NPTX2, SACK1F, HAP1, PPM1N, TRIT1, LOC101928991, TMEM86B, HJV, BRD1, ORMDL1, CDK4, SLC1A4, HIKESHI, DTWD2, CAMKK1, MID2, DCX, MRGPRE,
TRA2A, GRB2, GLB1L, GSTO2, SMARCA1, SLC25A29, CTDP1, DISC1, NXPH2, DUSP7, SMAD4, PAK6, AGBL2, NUP160, TCF3, SIM2, GET1, PDE8B, NT5C1A, ANKRA2, PGAM5, ZNF569, SREK1, TRHDE, GATA1,
MYEF2, SLC30A4, ZNF483, SRSF1, CFTR, CCDC57, SPATS2L, SEZ6L, ELFN2, SCN2A, PITX1, FBXL2, TLE1, OTOS, DDC, MEOX2, ZNF558, PRKCH, TNFRSF11A, COG3, PDP1, MYL4, ICA1L, ARL6IP5, LZTS3,
COX19, PCCA, ZSCAN12, DBNDD2, SRSF3, ZSWIM9, B3GNT1, CDK9, MED11, NLGN1, MAOA, WASHC3, CGGBP1, NACC1, SLC23A2, EIF2S2, PCNP, SH3BGRL2, CCL5, ENC1, RGCC, ZNF879, STRN, IQCH, FBXO25,
FAM50A, ZSWIM6, SAXO1, ALOX15, PLXNA3, ADGRA1, PLAUR, XKR9, PNLIP, ATXN7L2, ARHGAP39, OR4E2, VAPA, RAB3GAP1, FMR1, DOHH, ANKRD39, SERPINA11, SIMC1, SEMA4B, SNRPA1, TMEM81, CIB2, ABI1, LIN28B,
SPOCK3, ABI2, RNPEP, NCOA5, ZMYM2, PNMA5, SYNPR, S100A4, SLC8A1, LBR, SIGIRR, NEURL1B, ROBO1, GPSM3, RASGEF1A, CDCA4, TRERF1, ZFR2, GARNL3, FAM3C, CENPK, GINS1, CSMD3, USP29, ACTR2,
PGPEP1L, CD79B, STX12, CCNL1, PTPRO, AGL, ZNF773, MAGT1, NFRKB, ATP12A, VGF, COMMD1, KMT2E, QPCTL, PGRMC1, LRP12, TLE2, BANK1
